DIETHYLCARBAMAZINE
Homo sapiens, Probes & Drugs

Targets (8):
- HTR1A (5-hydroxytryptamine receptor 1A): biochemical pActivity 5.28
- ALDH1A1 (aldehyde dehydrogenase 1 family member A1): biochemical pActivity 5.15
- KDM4E (lysine demethylase 4E): biochemical pActivity 4.5
- ALOX5 (arachidonate 5-lipoxygenase): inhibitor
- PTGS1 (prostaglandin-endoperoxide synthase 1): inhibitor
- MAPT (microtubule associated protein tau): biochemical pActivity 5.1
- LMNA (lamin A/C): biochemical pActivity 4.95
- AMPC: biochemical pActivity 4.6
